microRNA set: UCCUAUG
Species: Rattus norvegicus
Database: miEAA, miRBase Seed family mature

microRNAs (1):
- rno-miR-202-5p
